# urotensin II receptor activity

Organism: Homo sapiens
Source: Gene Ontology annotations
Aspect: molecular function
Evidence codes: IBA biological aspect of ancestor; IEA electronic annotation

Combining with urotensin II to initiate a change in cell activity.

Genes annotated directly (2):
- GPR84 (G protein-coupled receptor 84): enables, IBA
- UTS2R (urotensin 2 receptor): enables, IEA; IBA

Identifier: GO:0001604
Parent terms: is a G protein-coupled peptide receptor activity
